alcoholic hepatitis
Mus musculus, miEAA, MNDR mature

microRNAs (2):
mmu-miR-122-5p, mmu-miR-212-3p
